GO term: cardiac cell fate determination
Species: Mus musculus
Database: Gene Ontology annotations
Description: The process involved in cardiac cell fate commitment. Once determination has taken place, a cell becomes committed to differentiate down a particular pathway regardless of its environment.
Identifier: GO:0060913
Parent terms: is a cell fate determination; part of cardiac cell fate commitment
Aspect: biological process
Evidence codes: IDA direct assay; IEA electronic annotation; IMP mutant phenotype; ISO sequence orthology

Genes annotated directly (3):
- Sox17 (SRY (sex determining region Y)-box 17): involved in, IEA; ISO
- Mesp1 (mesoderm posterior 1): involved in, IDA PMID:18593560
- Isl1 (ISL1 transcription factor, LIM/homeodomain): acts upstream of or within, IMP (occurs in embryo) PMID:19620969 | involved in, IEA; ISO
